Organism: Mus musculus
Source: Gene Ontology annotations
Aspect: cellular component
Evidence codes: IBA biological aspect of ancestor; IDA direct assay; IEA electronic annotation; ISO sequence orthology; TAS traceable author statement

Genes annotated directly (33):
- Cfap107 (cilia and flagella associated protein 107): is active in, IDA (part of sperm; part of sperm flagellum) PMID:37295417; IDA PMID:37865089; IDA PMID:37989994
- Cfap141 (cilia and flagella associated protein 141): is active in, IDA (part of sperm; part of sperm flagellum) PMID:37295417; IDA PMID:37865089; IDA PMID:37989994
- Cfap161 (cilia and flagella associated protein 161): is active in, IDA (part of sperm; part of sperm flagellum) PMID:37295417; IDA PMID:37865089; IDA PMID:37989994
- Cfap53 (cilia and flagella associated protein 53): is active in, IDA (part of sperm; part of sperm flagellum) PMID:37295417; IDA PMID:37865089; IDA PMID:37989994
- Cfap68 (cilia and flagella associated protein 68): is active in, IDA (part of sperm; part of sperm flagellum) PMID:37295417
- Cfap95 (cilia and flagella associated protein 95): is active in, IDA (part of sperm; part of sperm flagellum) PMID:37295417; IDA PMID:37865089; IDA PMID:37989994
- Cimip2a (ciliary microtubule inner protein 2A): is active in, IDA (part of sperm; part of sperm flagellum) PMID:37295417; IDA PMID:37989994
- Cimip2b (ciliary microtubule inner protein 2B): is active in, IDA PMID:37865089
- Cimip2c (ciliary microtubule inner protein 2C): is active in, IDA (part of sperm; part of sperm flagellum) PMID:37295417; IDA PMID:37989994
- Dusp21 (dual specificity phosphatase 21): is active in, IDA (part of sperm; part of sperm flagellum) PMID:37295417; IDA PMID:37989994
- Efcab6 (EF-hand calcium binding domain 6): is active in, IDA (part of sperm; part of sperm flagellum) PMID:37295417; IDA PMID:37865089; IDA PMID:37989994
- Efhb (EF hand domain family, member B): is active in, IDA (part of sperm; part of sperm flagellum) PMID:37295417; IDA PMID:37865089; IDA PMID:37989994
- Efhc1 (EF-hand domain (C-terminal) containing 1): is active in, IDA (part of sperm; part of sperm flagellum) PMID:37295417; IDA PMID:37865089; IDA PMID:37989994 | located in, IEA
- Efhc2 (EF-hand domain (C-terminal) containing 2): is active in, IDA (part of sperm; part of sperm flagellum) PMID:37295417; IDA PMID:37865089; IDA PMID:37989994 | located in, IEA
- Mns1 (meiosis-specific nuclear structural protein 1): is active in, IDA (part of sperm; part of sperm flagellum) PMID:37295417; IDA PMID:37865089; IDA PMID:37989994
- Nme7 (NME/NM23 family member 7): is active in, IDA (part of sperm; part of sperm flagellum) PMID:37295417; IDA PMID:37865089; IDA PMID:37989994
- Pierce1 (piercer of microtubule wall 1): is active in, IDA (part of sperm; part of sperm flagellum) PMID:37295417; IDA PMID:37865089; IDA PMID:37989994
- Pierce2 (piercer of microtubule wall 2): is active in, IDA (part of sperm; part of sperm flagellum) PMID:37295417; IDA PMID:37865089; IDA PMID:37989994
- Ribc1 (RIB43A domain with coiled-coils 1): is active in, IDA (part of sperm; part of sperm flagellum) PMID:37295417; TAS (part of trachea epithelium; part of 9+2 motile cilium) PMID:37295417
- Ribc2 (RIB43A domain with coiled-coils 2): is active in, IDA (part of sperm; part of sperm flagellum) PMID:37295417; IDA PMID:37865089; IDA PMID:37989994
- Saxo4 (stabilizer of axonemal microtubules 4): is active in, IDA (part of sperm; part of sperm flagellum) PMID:37295417; TAS (part of trachea epithelium; part of 9+2 motile cilium) PMID:37295417
- Spag8 (sperm associated antigen 8): is active in, IDA (part of sperm; part of sperm flagellum) PMID:37295417; IDA PMID:37865089; IDA PMID:37989994
- Spmip11 (sperm microtubule inner protein 11): is active in, IDA (part of sperm; part of sperm flagellum) PMID:37295417; IBA
- Spmip5 (sperm microtubule inner protein 5): is active in, IDA (part of sperm; part of sperm flagellum) PMID:37295417
- Spmip6 (sperm microtubule inner protein 6): is active in, IDA (part of sperm; part of sperm flagellum) PMID:37295417
- Spmip8 (sperm microtubule inner protein 8): is active in, IDA (part of sperm; part of sperm flagellum) PMID:37295417; IBA
- Spmip9 (sperm microtubule inner protein 9): is active in, IDA (part of sperm; part of sperm flagellum) PMID:37295417
- Tekt1 (tektin 1): is active in, IDA (part of sperm; part of sperm flagellum) PMID:37295417; IDA PMID:37865089; IDA PMID:37989994 | located in, IEA
- Tekt2 (tektin 2): is active in, IDA (part of sperm; part of sperm flagellum) PMID:37295417; IDA PMID:37865089; IDA PMID:37989994 | located in, IEA
- Tekt3 (tektin 3): is active in, IDA (part of sperm; part of sperm flagellum) PMID:37295417; IDA PMID:37865089; IDA PMID:37989994 | located in, IEA
- Tekt4 (tektin 4): is active in, IDA (part of sperm; part of sperm flagellum) PMID:37295417; IDA PMID:37865089; IDA PMID:37989994 | located in, IEA
- Tekt5 (tektin 5): is active in, IDA (part of sperm; part of sperm flagellum) PMID:37295417; IDA PMID:37865089; IDA PMID:37989994; ISO | located in, IEA
- Tektip1 (tektin bundle interacting protein 1): is active in, IDA (part of sperm; part of sperm flagellum) PMID:37295417; IDA PMID:37865089; IDA PMID:37989994; IBA

GO term: axonemal A tubule inner sheath
A structural network of microtubule inner proteins (MIPs) located inside the lumen of the A tubule of the axonemal microtubule doublet that helps stabilize the A tubule.
Identifier: GO:0160111
Parent terms: is a cellular anatomical structure; part of A axonemal microtubule; part of axonemal microtubule doublet inner sheath
